primary coenzyme Q10 deficiency 1
Xenopus laevis, Alliance of Genome Resources disease annotations

A primary coenzyme Q10 deficiency that has material basis in an autosomal recessive mutation of the COQ2 gene on chromosome 4q21.22-q21.23.

Identifier: DOID:0070238
Synonyms: coenzyme Q deficiency 1; COQ10D1; CoQ deficiency 1; primary CoQ10 deficiency 1; ubiquinone deficiency 1
Parent terms: is a coenzyme Q10 deficiency disease
Evidence codes: IEA electronic annotation

Associated genes (1):
- coq2.L (coenzyme Q2 4-hydroxybenzoate polyprenyltransferase L homeolog): implicated via orthology, IEA based on COQ2 (Hsa)
